# Myb DNA-binding

Organism: Homo sapiens
Source: Enrichr library Pfam Domains 2019
Set type: genes whose proteins contain a domain or belong to a family
Resource: https://pfam.xfam.org/

Genes (27):
DMTF1, DNAJC1, DNAJC2, MIER1, MIER2, MIER3, MIS18BP1, MTA1, MTA3, MYB, MYBL1, MYBL2, MYSM1, NCOR1, NCOR2, RCOR1, RCOR2, RCOR3, SMARCC1, SMARCC2, SNAPC4, TADA2A, TADA2B, TERB1, TERF1,
TERF2, ZZZ3
